IMP metabolic process (GO:0046040)
Drosophila melanogaster, FlyEnrichr library GO Biological Process GeneRIF

Set type: genes linked to the term through PubMed papers that mention both

Genes (18):
- Ubx (Ultrabithorax)
- Dsor1 (Downstream of raf1)
- scrib (scribble)
- Imp (IGF-II mRNA-binding protein)
- Usp47 (Ubiquitin specific protease 47)
- poe (purity of essence)
- barc (barricade)
- pan (pangolin)
- svp (seven up)
- mir-8 (mir-8 stem loop)
- rl (rolled)
- wg (wingless)
- arm (armadillo)
- trx (trithorax)
- ras (raspberry)
- Gug (Grunge)
- cno (canoe)
- Syp (Syncrip)
